# tendinitis

Organism: Rattus norvegicus
Source: Alliance of Genome Resources disease annotations
Evidence codes: IEP expression pattern

Clinical syndrome describing overuse tendon injuries characterized by a combination of PAIN, diffuse or localized swelling, and impaired performance.

Associated genes (5):
- Fmod (fibromodulin): marker, IEP PMID:19955224
- Ccn2 (cellular communication network factor 2): marker, IEP PMID:19743505
- Lrp5 (LDL receptor related protein 5): marker, IEP PMID:23776285
- Postn (periostin): marker, IEP PMID:19743505
- Mmp1 (matrix metallopeptidase 1): marker, IEP PMID:22926534

Identifier: DOID:971
Synonyms: tendinitides; Tendinopathies; Tendinopathy; Tendinoses; Tendinosis; Tendonitides
Parent terms: is a muscular disease; is a myositis; is a Tendon Injuries
